Relations of Homo sapiens LINC00847 in curated interaction databases, through Pathway Commons

LINC00847 interacts with YTHDC1 (BioGRID) [PMID 34048709].